MP:0005424 jerky movement
Mus musculus, Enrichr library MGI Mammalian Phenotype 2017

Set type: genes associated with a phenotype

Genes (17):
- Aspa (aspartoacylase)
- Ddc (dopa decarboxylase)
- Dmrt3 (doublesex and mab-3 related transcription factor 3)
- Dync1h1 (dynein cytoplasmic 1 heavy chain 1)
- Grid2 (glutamate receptor, ionotropic, delta 2)
- Hgs (HGF-regulated tyrosine kinase substrate)
- Hprt1 (hypoxanthine phosphoribosyltransferase 1)
- Kcnj10 (potassium inwardly-rectifying channel, subfamily J, member 10)
- Kcnq1 (potassium voltage-gated channel, subfamily Q, member 1)
- Myo7a (myosin VIIA)
- Nox3 (NADPH oxidase 3)
- Oca2 (oculocutaneous albinism II)
- Ppt1 (palmitoyl-protein thioesterase 1)
- Ppt2 (palmitoyl-protein thioesterase 2)
- Prrt2 (proline-rich transmembrane protein 2)
- Scn1a (sodium channel, voltage-gated, type I, alpha)
- Trak1 (trafficking protein, kinesin binding 1)
